Organism: Bos taurus
Source: Gene Ontology annotations
Aspect: biological process
Evidence codes: IEA electronic annotation

Genes annotated directly (1):
- TRPV1 (transient receptor potential cation channel subfamily V member 1): involved in, IEA

GO term: response to capsazepine
Any process that results in a change in state or activity of a cell or an organism (in terms of movement, secretion, enzyme production, gene expression, etc.) as a result of a capsazepine stimulus.
Identifier: GO:1901594
Parent terms: is a response to nitrogen compound; is a response to oxygen-containing compound
